Disease: Kearns-Sayre syndrome
Species: Danio rerio
Database: Alliance of Genome Resources disease annotations
Description: A chronic progressive external ophthalmoplegia characterized by progressive external ophthalmoplegia, pigmentary retinopathy, and one or more of heart block, cerebellar ataxia, or a cerebrospinal fluid protein level above 100 mg/dl, that has material basis in deletion of mitochondrial DNA. Onset is before 20 years of age.
Identifier: DOID:12934
Synonyms: chronic progressive external ophthalmoplegia with myopathy; CPEO with myopathies; CPEO with myopathy; CPEO with ragged-red fibers; Kearn Sayre Mitochondrial Cytopathy; Kearns-Sayre Mitochondrial Cytopathy
Parent terms: is a cardiomyopathy; is a retinitis pigmentosa; is a chronic progressive external ophthalmoplegia; is a syndrome; is a Mitochondrial Cytopathy
Evidence codes: IEA electronic annotation

Associated genes (1):
- tfam (transcription factor A, mitochondrial): implicated via orthology, IEA based on Tfam (Mmu)
